Organism: Homo sapiens
Source: Enrichr library Jensen COMPARTMENTS
Set type: proteins located in a subcellular compartment
Resource: http://compartments.jensenlab.org/

Genes (9):
- ATP2B1 (ATPase plasma membrane Ca2+ transporting 1)
- DDN (dendrin)
- GPER1 (G protein-coupled estrogen receptor 1)
- GRIA1 (glutamate ionotropic receptor AMPA type subunit 1)
- ITGA8 (integrin subunit alpha 8)
- KCNC3 (potassium voltage-gated channel subfamily C member 3)
- SHISA9 (shisa family member 9)
- SHPK (sedoheptulokinase)
- TRPV1 (transient receptor potential cation channel subfamily V member 1)

Gene list: Dendritic spine membrane
